Gene set: NAE1
Species: Homo sapiens
Database: Harmonizome dataset Pathway Commons Protein-Protein Interactions
Description: NEDD8 activating enzyme E1 subunit 1. The protein encoded by this gene binds to the beta-amyloid precursor protein. Beta-amyloid precursor protein is a cell surface protein with signal-transducing properties, and it is thought to play a role in the pathogenesis of Alzheimer's disease. In addition, the encoded protein can form a heterodimer with UBE1C and bind and activate NEDD8, a ubiquitin-like protein. This protein is required for cell cycle progression through the S/M checkpoint. Three transcript variants encoding different isoforms have been found for this gene. [provided by RefSeq, Jul 2008] (NCBI Entrez Gene Database, 8883)
Link: http://www.ncbi.nlm.nih.gov/gene/8883
Set type: interacting protein
Association: protein-protein associations from low-throughput or high-throughput protein-protein interaction data
Measurement: association by data aggregation

Genes (127):
ABRAXAS1 ABRAXAS2 ALB ALG8 APEX1 APP ARHGEF4 ATIC BABAM1 BABAM2 BAG5 BARD1 BRCC3 CAMK1D CAPN2 CAPZA1 CAPZB CASK CCNA2 CDK1 COPS2 CPNE1 CUL1 CUL2 CUL3
CUL4A CUL4B CUL5 DCPS DDB1 DPY30 EEF1A1 EEF1A2 EEF2 EIF2A EMG1 ERCC4 ERP44 F7 FBXO11 GCN1 H2AX H2BC21 HARS1 KARS1 LIN7C MCM4 MCM5 MCTS1 MSN
NEDD8 NOP53 NRDC NRF1 NSFL1C NUCB2 PAFAH1B2 PAPSS1 PCNA PCYT2 PDIA4 PFAS PIAS1 PIAS2 PLPBP PPP1R2 PRPF3 RAP1GDS1 RFC4 RPL10A RPL11 RPL12 RPL13 RPL18 RPL21
RPL23 RPL24 RPL26 RPL27 RPL29 RPL30 RPL31 RPL35A RPL5 RPL6 RPL7 RPL7A RPL8 RPS11 RPS13 RPS14 RPS15A RPS16 RPS2 RPS20 RPS23 RPS26 RPS3 RPS4X RPS6
RPS7 RPS8 SCN1A SF3B3 SREBF2 SSRP1 SSU72 SUMO3 TAF1 TARS1 TATDN1 THNSL1 TP53 TP53BP2 TRIP12 TUFM TXNRD1 UBA3 UBA52 UBC UBE2M UBQLN4 UIMC1 WDR48 XPO1
YWHAG YWHAH
